# R2TP complex

Organism: Homo sapiens
Source: Enrichr library Jensen COMPARTMENTS
Set type: proteins located in a subcellular compartment
Resource: http://compartments.jensenlab.org/

Genes (35):
PRYP3, POLR2G, PYCR1, TTI1, PRY2, PIH1D1, POLR2A, PRPF31, ZNHIT3, PRYP4, NUFIP1, GEMIN6, RUVBL1, JAG2, HSP90AA1, RPTOR, KAT5, POLR2C, SHQ1, RUVBL2, DKC1, TTI2, SNU13, NOP58, CHTF18,
DNAAF10, RICTOR, RPAP3, PRY, DDX20, NOP56, PTGES3, POLR2B, PSMD7, SMG1
